# Joubert Syndrome 27

Organism: Drosophila melanogaster
Source: Alliance of Genome Resources disease annotations
Evidence codes: IEA electronic annotation

A Joubert syndrome that has material basis in homozygous or compound heterozygous mutation in the B9D1 gene on chromosome 17p11.

Associated genes (1):
- B9d1 (B9d1): implicated via orthology, IEA based on B9D1 (Hsa)

Identifier: DOID:0110996
Synonyms: JBTS27
Parent terms: is a Joubert syndrome; is a intellectual disability
